ZBTB2 (zinc finger and BTB domain containing 2)
Homo sapiens, ChEA3 tissue library, endocrine glands

Content: genes co-expressed with the factor in samples of this tissue

Co-expressed genes (300):
KMT5A, CYB5D1, NCS1, ARL4D, TRMT61A, MAPRE1, CDR2, PNRC2, ZBTB26, RNF114, ZNF473, CD164, ETF1, PLAGL2, GMEB2, M6PR, TRAF4, ZNF787, PRNP, GPRC5C, HEXB, GPBP1L1, DRC2, ZNF300, NFYA,
MMGT1, VEZF1, EMD, TMEFF1, TOB2, HNRNPK, COPZ1, ILRUN, TIFA, ATP6V0E1, ERF, RSL24D1, LITAF, PPP1R15A, SYS1, ADNP2, RNF185, ATXN1L, ARL8B, PPT1, ZNF155, SNAI1, PLEKHF2, SH3RF1, CAVIN1,
SF3A2, DDX20, MAGT1, TMBIM6, KLHL26, TRIP6, RBM27, MOB2, CNNM4, CLCF1, SLC39A14, LIN54, YTHDF1, BUD13, DDX31, TOMM20, USP36, VPS18, DOHH, KYAT1, NEMP1, ZNF654, SKI, QSOX2, CRY2,
SOX9, RBM12, MKRN2, SLBP, B3GNT5, CBX4, CYTH3, RP11-693N9.2, COPRS, WAC, ZNF35, ZFYVE1, PALS1, LRRC70, CELF1, MAX, YBX1, SYNJ1, ZNF670, ZNF441, ZDHHC18, MXD1, TOR1B, BTBD1, PHF8,
FNBP1L, EIF4H, RLF, EEF2, MYSM1, RRN3, SLC25A25, GEM, CCNT1, POLDIP3, ODC1, TNPO2, SLC35A2, NR1D2, PUM2, YTHDF2, RTN3, CWC22, AMOTL2, MEX3C, GBA1, CREBRF, KLF10, BOD1, BRD2,
NFIL3, ARL13B, H1-10, TET3, LAMP2, CTBP2, TMEM222, ELL, SIRT1, CABLES1, ZNF263, ZNF649, GPR3, E2F3, EIF2A, FBXO46, SFPQ, NUMB, PSORS1C1, RAB5C, KATNA1, PRPF38A, PPAN-P2RY11, TMEM38B, TRIM60P18,
NEU1, FUBP1, POM121, RPRD1B, ATG14, FMR1, SLC3A2, CABLES2, TMEM183A, DDX6, RRAGD, VEGFC, PPP1R15B, TSC1, MARCHF7, MAFG, NUP58, CTB-16J4.1, CDC42EP2, AMDHD2, RNF103-CHMP3, ZNF627, DLX2, ZNF878, UBALD2,
ALYREF, SPRING1, AC004951.5, RRAGC, LAMP1, GOLPH3, JUN, BRAF, SET, PPP2R2A, RABGAP1, KPNA4, FOXJ3, GINM1, SLC7A5P1, TAF5, CRY1, RFX1, ZHX2, PLD6, ADAM20, ACTG1, ZNF207, CTD-2540L5.9, RABGEF1,
MTND5P26, ARHGAP39, ZNF695, ARL5B, TLCD3A, ATG3, TNFSF9, XPO6, USP44, C4orf46, GABPA, CEP72, SP4, PLEKHO2, ADAM11, SLC43A1, WDR49, SERTAD1, ZNF317, PEPD, GAS2L3, USP1, PPDPF, RARA, ZBTB34,
ULBP3, FAM186B, ZBTB33, SF1, NECTIN3, POFUT2, KCTD7, NXT2, SEC16A, SEMA4A, ZBTB6, MAGEA2, TEX10, HES4, ZNF146, GATAD2B, RP11-320L11.2, MARK2P8, UBE2E1, ATP6V0D1, MARCKSL1, SWAP70, TEAD4, PER3, PRKAG2,
DMRTA1, EIF5, KLF5, CH507-236L23.2, CH507-338C24.2, ZNF184, MAT2A, MCL1, RCOR1, SNX8, ITPRIP, MED1, RP11-18B3.2, C16orf89, PHLDA2, GLA, DYRK3, TOPORS, BRI3, SHLD3, MCM7, RFK, KANSL1, CDK5R1, RBM15,
DHX34, OCLM, SOCS4, XRCC3, CHD1, PSEN1, MOSPD2, FZD8, QRICH1, APMAP, E2F1, CDKN2AIP, ZNF672, TPPP, ZBTB11, KDM6A, SART3, ELF1, LSMEM1, RAD23B, ASTE1, ZNF887P, MTPN, LATS2, RP11-311P8.2
